# dopamine resistant

Organism: Caenorhabditis elegans
Source: WormBase phenotype annotations

Animals fail to respond to the concentration of a dopamine that elicits a response in control animals. Alternatively, animals require increased concentration or longer exposure to this compound to elicit the response compared to control animals.

Genes whose perturbation gives this phenotype (8):
- dgk-1 (Diacylglycerol kinase): (allele) WBPaper00038270
- ace-1 (Acetylcholinesterase 1): (allele) WBPaper00038270
- dop-3 (Dopamine receptor 3): (allele) WBPaper00038270
- rsbp-1 (Abi_C domain-containing protein): (allele) WBPaper00041132
- eat-16 (RGS domain-containing protein;Regulator of G-protein signaling 7): (allele) WBPaper00041132
- glr-1 (Glutamate receptor 1): (allele) WBPaper00038270
- goa-1 (Guanine nucleotide-binding protein G(o) subunit alpha): (allele) WBPaper00038270
- egl-30 (Guanine nucleotide-binding protein subunit alpha): (allele) WBPaper00038270

Identifier: WBPhenotype:0002077
Parent terms: is a drug resistant; is a chemical resistant
